Pit cell, liver
Homo sapiens, Human Reference Atlas ASCT+B tables

Located in: hepatic Lobule
Organ: liver

Gene markers (3):
ITGA1, EOMES, TBX21
